# chloride transmembrane transport

Organism: Dictyostelium discoideum
Source: Gene Ontology annotations
Aspect: biological process
Evidence codes: IBA biological aspect of ancestor; IEA electronic annotation

The process in which chloride is transported across a membrane.

Genes annotated directly (2):
- DDB_G0268074 (hypothetical protein): involved in, IBA
- DDB_G0276663 (hypothetical protein): involved in, IBA

Genes annotated directly: involved in, IEA (7):
DDB_G0290313, clcE, clcA, clcD, clcF, clcB, clcC

Identifier: GO:1902476
Parent terms: is a chloride transport; is a monoatomic anion transmembrane transport
